Organism: Homo sapiens
Source: miEAA, NPInter precursor

microRNAs (2):
- hsa-mir-29c
- hsa-mir-216b

microRNA set: NONHSAG049094
